GO term: death domain binding
Species: Gallus gallus
Database: Gene Ontology annotations
Description: Binding to a death domain of a protein. The death domain (DD) is a homotypic protein interaction module composed of a bundle of six alpha-helices. DD bind each other forming oligomers. Some DD-containing proteins are involved in the regulation of apoptosis and inflammation through their activation of caspases and NF-kappaB.
Identifier: GO:0070513
Parent terms: is a protein domain specific binding
Child terms with annotated genes: BH3 domain binding (4)
Aspect: molecular function
Evidence codes: IEA electronic annotation

Genes annotated directly (2):
- CRADD (CASP2 and RIPK1 domain containing adaptor with death domain): enables, IEA
- TRADD (TNFRSF1A associated via death domain): enables, IEA

Further genes annotated to more specific terms (4):
BCL2, BCL2L1, RACK1, MCL1
